autosomal dominant distal hereditary motor neuronopathy 6
Mus musculus, Alliance of Genome Resources disease annotations

A distal hereditary motor neuropathy that has material basis in heterozygous mutation in the FBXO38 gene on 5q32.

Identifier: DOID:0111210
Synonyms: DHMN2D; DISTAL HEREDITARY MOTOR NEURONOPATHY 2D; distal hereditary motor neuronopathy, Harding type IID; distal hereditary motor neuronopathy type 2D; distal hereditary motor neuropathy, Harding type IID; distal hereditary motor neuropathy type IID
Parent terms: is a autosomal dominant distal hereditary motor neuronopathy
Evidence codes: IEA electronic annotation

Associated genes (1):
- Fbxo38 (F-box protein 38): implicated via orthology, IEA based on FBXO38 (Hsa)
